GO term: transcription corepressor binding
Species: Drosophila melanogaster
Database: Gene Ontology annotations
Description: Binding to a transcription corepressor, a protein involved in negative regulation of transcription via protein-protein interactions with transcription factors and other proteins that negatively regulate transcription. Transcription corepressors do not bind DNA directly, but rather mediate protein-protein interactions between repressing transcription factors and the basal transcription machinery.
Identifier: GO:0001222
Parent terms: is a transcription coregulator binding
Aspect: molecular function
Evidence codes: IBA biological aspect of ancestor; IEA electronic annotation; IGI genetic interaction; IPI physical interaction

Genes annotated directly (10):
- E(spl)m7-HLH (Enhancer of split m7, helix-loop-helix): enables, IPI with gro PMID:10433905; IGI with gro PMID:12466194
- EcR (Ecdysone receptor): enables, IPI with LKRSDH PMID:18695041
- hkb (huckebein): enables, IPI with gro PMID:10433905
- hry (hairy): enables, IPI with gro PMID:10433905
- mid (midline): enables, IPI with gro PMID:22814213
- pan (pangolin): enables, IPI with Coop PMID:20439429; IPI with gro PMID:9751710; IEA
- per (period): enables, IBA
- sd (scalloped): enables, IPI with Tgi PMID:23725764
- so (sine oculis): enables, IPI with gro PMID:16125693
- tll (tailless): enables, IPI with Gug PMID:16481466
